protein phosphatase type 1 complex
Drosophila melanogaster, Gene Ontology annotations

A protein complex that possesses magnesium-dependent protein serine/threonine phosphatase (AMD phosphatase) activity, and consists of a catalytic subunit and one or more regulatory subunits that dictates the phosphatase's substrate specificity, function, and activity.

Identifier: GO:0000164
Parent terms: is a protein serine/threonine phosphatase complex; part of cytoplasm
Child terms with annotated genes: PTW/PP1 phosphatase complex (1)
Aspect: cellular component
Evidence codes: IBA biological aspect of ancestor; IDA direct assay; ISS sequence or structural similarity

Genes annotated directly (8):
- Pp1alpha-96A (Protein phosphatase 1alpha at 96A): part of, IDA PMID:24727027
- Gbs-70E (Glycogen binding subunit 70E): part of, IDA PMID:24727027; IBA
- flw (flapwing): part of, IDA PMID:24727027
- Gbs-76A (Glycogen binding subunit 76A): part of, ISS; IBA
- Pp1-87B (Protein phosphatase 1 at 87B): part of, IDA PMID:24727027
- Pp1-Y1 (Protein phosphatase 1, Y-linked 1): part of, ISS
- Pp1-13C (Protein phosphatase 1 at 13C): part of, IDA PMID:24727027
- PPP1R15 (Protein phosphatase 1 regulatory subunit 15): part of, IBA

Further genes annotated to more specific terms (1):
PNUTS
